Gene list: mage
Organism: Homo sapiens
Source: Harmonizome dataset GeneRIF Biological Term Annotations
Set type: biological term
Association: gene-biological term associations from literature-supported statements describing functions of genes
Measurement: association by literature curation

Genes (10):
- CSAG2 (CSAG family member 2)
- FGFR2 (fibroblast growth factor receptor 2)
- FN1 (fibronectin 1)
- MAGEA1 (MAGE family member A1)
- MAGEA3 (MAGE family member A3)
- MAGEC2 (MAGE family member C2)
- MAGED2 (MAGE family member D2)
- TRIM28 (tripartite motif containing 28)
- ZNF350 (zinc finger protein 350)
- ZNF382 (zinc finger protein 382)
